# abnormal active avoidance behavior

Organism: Mus musculus
Source: Mouse Genome Informatics, Mammalian Phenotype annotations of single-gene genotypes

anomaly in the ability to escape a hostile environment to actively avoid the unpleasant or punishing stimuli ( e.g. shock) previously encountered in this environment

Genes whose perturbation gives this phenotype (11):
- Aal (active avoidance learning): Aal/? PMID:3632554
- App (amyloid beta precursor protein): App<tm1Dbo>/App<tm1Dbo> PMID:10188929
- Cnr1 (cannabinoid receptor 1): Cnr1<tm1Map>/Cnr1<tm1Map> PMID:11823890
- Mapk3 (mitogen-activated protein kinase 3): Mapk3<tm1Gpg>/Mapk3<tm1Gpg> PMID:12062026
- Ntan1 (N-terminal Asn amidase): Ntan1<tm1Avar>/Ntan1<tm1Avar> PMID:10805755
- Pak5 (p21 (RAC1) activated kinase 5): Pak5<tm1Amin>/Pak5<tm1Amin> PMID:18675265
- Plat (plasminogen activator, tissue): Plat<tm1Mlg>/Plat<tm1Mlg> PMID:10762331
- Rasgrf1 (RAS protein-specific guanine nucleotide-releasing factor 1): Rasgrf1<tm1Kln>/Rasgrf1<tm1Kln> PMID:9384379
- Slc6a4 (solute carrier family 6 (neurotransmitter transporter, serotonin), member 4): Slc6a4<tm1Grch>/Slc6a4<tm1Grch> PMID:14625138
- Tacr3 (tachykinin receptor 3): Tacr3<tm1Jasi>/Tacr3<tm1Jasi> PMID:17558564
- Th (tyrosine hydroxylase): Th<tm1Tna>/Th<+> PMID:10704516

Further genes annotated to more specific terms (7):
- Wwc1 (WW, C2 and coiled-coil domain containing 1)
- Gripap1 (GRIP1 associated protein 1)
- Cacng8 (calcium channel, voltage-dependent, gamma subunit 8)
- Wfs1 (wolframin ER transmembrane glycoprotein)
- Gpr88 (G-protein coupled receptor 88)
- Ntm (neurotrimin)
- Nfix (nuclear factor I/X)

Identifier: MP:0002798
Synonyms: abnormal active avoidance behaviour; active avoidance anomalies
Parent terms: is a abnormal avoidance learning behavior
Child terms with annotated genes: impaired active avoidance behavior (6); enhanced active avoidance behavior (1)
